Transcription factor: Flii (flightless I actin binding protein)
Organism: Mus musculus
Source: TFLink, small-scale evidence

Targets (15):
- Ccl2 (C-C motif chemokine ligand 2): inferred by curator [TRRUST]; PMID 25108845, 29087512
- Ccn1 (cellular communication network factor 1): inferred by curator [TRRUST]; PMID 25421497, 29087512
- Erg (ETS transcription factor): inferred by curator [TRRUST]; PMID 29087512, 21536859
- Ezh2 (enhancer of zeste 2 polycomb repressive complex 2 subunit): inferred by curator [TRRUST]; PMID 19289832, 29087512
- Fli1 (Fli1 proto-oncogene, ETS transcription factor): inferred by curator [TRRUST]; PMID 19829305, 29087512
- Flii (flightless I actin binding protein): inferred by curator [TRRUST]; PMID 19829305, 29087512
- Inpp5d (inositol polyphosphate-5-phosphatase D): inferred by curator [TRRUST]; PMID 29087512, 20445019
- Itga2b (integrin alpha 2b): inferred by curator [TRRUST]; PMID 29087512, 12356738, 10210321
- Kcnh2 (potassium voltage-gated channel, subfamily H (eag-related), member 2): inferred by curator [TRRUST]; PMID 29087512, 21536859
- Lyl1 (lymphoblastomic leukemia 1): inferred by curator [TRRUST]; PMID 29087512, 17053063
- Mmp13 (matrix metallopeptidase 13): inferred by curator [TRRUST]; PMID 29087512, 9178763
- Rb1 (RB transcriptional corepressor 1): inferred by curator [TRRUST]; PMID 29087512, 10330185
- Smad6 (SMAD family member 6): inferred by curator [TRRUST]; PMID 29087512, 21576367
- Tert (telomerase reverse transcriptase): inferred by curator [TRRUST]; PMID 14678994, 29087512
- Upp1 (uridine phosphorylase 1): inferred by curator [TRRUST]; PMID 16537893, 29087512
